Organism: Homo sapiens
Source: Harmonizome dataset PFOCR Pathway Figure Associations 2023
Set type: pathway

Genes (45):
ABCB9, ABCC1, ABCC3, ADRB2, AGT, APP, ATF3, BCL2, CCNE1, CCR2, CDKN1A, COL4A2, CYP7A1, EDN1, EGF, GADD45A, GJB1, GSTA3, GSTM3, GSTP1, HGF, HMOX1, IGF1, INHBA, ITGAV,
KRT2, KRT3, KRT4, KRT5, KRT7, KRT8, LIF, MAPK9, MMP2, NOS2, PLAUR, S100A4, SERPINE1, SPP1, TEK, TGFB1, TIMP1, TNFSF10, UGCG, XPC

Gene set: PMC1683566__F5
Integration of gene expression with the proposed mechanistic pathway initiated by comfrey treatment leading to tumorigenesis (Pathway Figure Optical Character Recognition, )
Study: PMC1683566
Link: https://pfocr.wikipathways.org/figures/PMC1683566__F5.html
